Organism: Homo sapiens
Source: Enrichr library Rare Diseases GeneRIF ARCHS4 Predictions
Set type: genes associated with a disease
Resource: https://www.ncbi.nlm.nih.gov/gene/about-generif

Genes (200):
ABCC1, ABL1, ACIN1, ACTN1, ACTN4, ADAM15, ADAM9, AKT1, AKT1S1, ANAPC2, ANKRD52, AP3D1, APH1A, ASXL1, ATXN2L, ATXN7L3, BAG6, BCAR1, BCL9L, BLTP2, CALR, CANT1, CAPN1, CAPN2, CAPNS1,
CARM1, CCAR2, CCND1, CDC42BPB, CENPB, CERS2, CHPF2, CKAP4, CLIC4, CLTC, CLUH, CNOT12, CPSF7, CRTAP, CTNNA1, CTNND1, DAG1, DHX37, DHX38, DLST, DNM2, DVL3, EEF2, EIF3B, EIF4G1,
EIF4H, EPHB4, ERF, ERGIC1, ETF1, FAM120A, FAM168B, FBXL19, FKBP10, FLII, FLNA, FLNB, FUBP3, GALNT2, GANAB, GATAD2A, GCN1, GIPC1, GNB2, GPR107, GTF3C1, HCFC1, HDGF, HDLBP, HMGXB3,
HNRNPL, HNRNPUL1, HUWE1, HYOU1, ICMT, ILF3, INCENP, INF2, INPPL1, INTS1, IPO7, IRAK1, ISY1-RAB43, ITGB1, ITGB5, ITPR3, KDM5C, KHSRP, KIFC1, KIRREL1, KLF16, KPNB1, LAMB2, LAMC1, LAMP1,
LARP1, LASP1, LMNA, LMNB1, LMNB2, LRRC59, MAPKAPK2, MGAT4B, MINK1, MLEC, MMP14, MOGS, MPRIP, MYBBP1A, MYH9, MYO1C, MYOF, NACC1, NCOR2, NDST1, NELFB, NFE2L1, NIBAN2, NOMO1, NOP9,
NPLOC4, P4HB, PCNX3, PDIA4, PES1, PHRF1, PIEZO1, PIP5K1A, PKM, PLCB3, PLXNB2, POFUT1, POLR2A, POM121, PRKCSH, PRPF19, PRPF8, PRRC2A, PSMD3, PTBP1, PTPA, PVR, PXN, RAB35, RAD23B,
RANGAP1, RARG, RPS6KA4, RRBP1, SART1, SCAF1, SCRIB, SDF4, SEC16A, SEC61A1, SENP3, SEPTIN9, SERPINH1, SH3BP4, SHC1, SLC12A4, SLC1A5, SLC39A7, SLC4A2, SLC7A1, SMARCD2, SMG5, SMPD4, SNX33, STRN4,
SUPT6H, SURF4, SZRD1, TAF15, TAOK2, TM9SF3, TM9SF4, TMEM63B, TPD52L2, TPM4, TRAF7, TRIM28, TRIO, TRIP12, TRRAP, U2AF2, UBE2Z, UBE3C, UPF1, VARS1, VCP, WDR1, YKT6, ZC3H7B, ZDHHC5

Gene set: Non-small cell lung cancer
